# testis (part 4 of 12)

Organism: Mus musculus
Source: Alliance of Genome Resources curated wild-type expression
Aspect: anatomical structure

Genes expressed here, continued:
- Rhobtb3 (Rho-related BTB domain containing 3): (TS23, RNA in situ); (TS28, northern) PMID:12426103
- Msantd1: (TS28, knock-in reporter) PMID:24194600
- Esr2: (TS24, RNA in situ) PMID:10330493; (TS28, RT-PCR) PMID:9772337
- Magee2: (TS26, RT-PCR); (TS28, RT-PCR); 1 more
- Dlx3: (TS23, RNA in situ)
- Negr1: (TS28, knock-in reporter) PMID:24194600
- Foxs1: (TS22, RT-PCR) PMID:18288644; (TS28, RNase protection) PMID:7689224; 2 more
- Sqle: (TS28, RT-PCR)
- H2-T27: (TS28, RT-PCR) PMID:18416856
- Exd1: (TS28, western) PMID:26669262
- Nr1h2: (TS23, RNA in situ)
- Ptprd: (TS23, RNA in situ)
- Fam13b (family with sequence similarity 13, member B): (TS28, knock-in reporter) PMID:24194600
- Npm3: (TS28, knock-in reporter) PMID:24194600; (TS28, northern) PMID:9177783
- Tldc2: (TS28, RT-PCR) PMID:26668325
- Stambp: (TS28, knock-in reporter) PMID:24194600
- Klhl3: (TS28, knock-in reporter) PMID:24194600
- Ate1: (TS28, northern) PMID:10805755
- Gabrr2: (TS28, knock-in reporter) PMID:24194600
- Mrpl55: (TS28, RT-PCR) PMID:32987154
- Ppia (peptidylprolyl isomerase A): (TS28, RT-PCR) PMID:17611540; (TS28, northern) PMID:9559670
- Ndc1: (TS28, RT-PCR) PMID:24045954; (TS27, RT-PCR) PMID:24045954; 1 more
- Pphln1-ps1: (TS28, western) PMID:34175335; (TS28, RT-PCR) PMID:34175335
- Otx2 (orthodenticle homeobox 2): (TS23, RNA in situ)
- Lims2: (TS28, northern) PMID:12651156
- Kcnh6: (TS28, knock-in reporter) PMID:24194600
- Hspb1: (TS28, RT-PCR); (TS28, knock-in reporter) PMID:24194600
- Mrpl47: (TS28, knock-in reporter) PMID:24194600; (TS28, RT-PCR) PMID:32987154
- Ovol2: (TS23, RNA in situ)
- Slx9: (TS22, RNA in situ) PMID:12466854; (TS28, RT-PCR) PMID:12466854
- Tomm22: (TS23, RNA in situ)
- Mei1 (meiotic double-stranded break formation protein 1): (TS28, RT-PCR) PMID:14668445; (TS28, northern) PMID:14668445
- Dapk1: (TS28, northern) PMID:11485996; (TS28, knock-in reporter) PMID:24194600
- Mir193b: (TS21, RT-PCR) PMID:23946534
- Duxbl1: (TS23, RNA in situ)
- Ssh3: (TS28, northern) PMID:14531860; (TS22, RNA in situ) PMID:14531860
- Nisch: (TS23, RNA in situ); (TS28, knock-in reporter) PMID:24194600
- Optn: (TS28, northern) PMID:15607428
- H1f10: (TS28, knock-in reporter) PMID:24194600
- Phf19: (TS23, RNA in situ); (TS28, knock-in reporter) PMID:24194600
- Cdx1: (TS23, RNA in situ)
- Cldn13: (TS28, knock-in reporter) PMID:24194600; (TS23, RNA in situ) PMID:21267068
- Tubb6: (TS28, knock-in reporter) PMID:24194600
- Ublcp1: (TS28, knock-in reporter) PMID:24194600
- Zfp740 (zinc finger protein 740): (TS23, RNA in situ)
- Lhfpl5: (TS28, RT-PCR) PMID:26964900
- Uvrag (UV radiation resistance associated gene): (TS28, RT-PCR) PMID:31059511
- Lin28b: (TS28, western) PMID:25117712; (TS28, knock-in reporter) PMID:24194600
- Dsp: (TS27, RT-PCR) PMID:35119382; (TS24, RT-PCR) PMID:35119382; 3 more
- Chrdl1: (TS28, northern) PMID:11401399; (TS28, northern) PMID:11118896
- Pkd1l2: (TS28, knock-in reporter) PMID:24194600
- Dmrtc1b: (TS20, RT-PCR) PMID:16488114; (TS28, RT-PCR) PMID:16488114; 4 more
- Ndn: (TS28, western) PMID:10965153; (TS22, RT-PCR) PMID:20168089; 1 more
- Kctd5: (TS23, RNA in situ)
- Gli2: (TS27, RT-PCR) PMID:16958114; (TS24, RT-PCR) PMID:16958114; 6 more
- Gnb1: (TS28, RT-PCR)
- Mmp9: (TS27, RT-PCR) PMID:12815621
- Rai14: (TS27, RT-PCR) PMID:17332066; (TS28, RT-PCR) PMID:17332066; 3 more
- St3gal2: (TS28, RT-PCR) PMID:10381338; (TS28, northern) PMID:9184827
- Tmem151b: (TS28, knock-in reporter) PMID:24194600
- Abca15: (TS28, RT-PCR) PMID:15170222; (TS28, northern) PMID:15170222
- Lmnb1 (lamin B1): (TS27, western) PMID:34542211; (TS28, RT-PCR)
- Pcna: (TS28, western) PMID:10891596; (TS28, northern) PMID:10891596; 8 more
- Zscan29: (TS23, RNA in situ)
- Tmem218: (TS26, RT-PCR) PMID:17332066; (TS28, RT-PCR) PMID:17332066; 2 more
- Mfap5: (TS21, RNA in situ); (TS20, RNA in situ)
- Batf: (TS23, RNA in situ)
- Rxfp4: (TS28, knock-in reporter) PMID:24194600
- Eif2s3y: (TS23, RNA in situ) PMID:21267068; (TS28, RT-PCR) PMID:12023983; 1 more
- Csnk2a1: (TS28, RT-PCR)
- Laptm4a: (TS28, RT-PCR)
- Arhgef10l: (TS28, northern) PMID:12799088
- Nrip1: (TS28, northern) PMID:9774688; (TS23, RNA in situ)
- Fos: (TS28, RT-PCR); (TS23, RNA in situ)
- Bgn: (TS20, RNA in situ); (TS28, northern) PMID:11152695
- Vps9d1: (TS28, knock-in reporter) PMID:24194600
- Mfng: (TS28, northern) PMID:10341080
- Zfyve16: (TS23, RNA in situ)
- Fhdc1: (TS28, RT-PCR) PMID:26272686
- Catsperz (cation channel sperm associated auxiliary subunit zeta): (TS28, knock-in reporter) PMID:24194600
- Mir335: (TS28, RT-PCR) PMID:17597072
- Slitrk5: (TS28, northern) PMID:14550773
- Sdf4: (TS28, RT-PCR)
- Tmem184a: (TS22, RT-PCR) PMID:17616727; (TS23, RT-PCR) PMID:17616727; 14 more
- Sub1: (TS23, RNA in situ)
- Kpnb1: (TS22, immunohistochemistry) PMID:17654710; (TS28, western) PMID:17654710; 6 more
- Xrcc3: (TS28, knock-in reporter) PMID:24194600
- Stat4: (TS23, RNA in situ)
- Plin4: (TS28, knock-in reporter) PMID:24194600
- Macrod2: (TS21, RNA in situ); (TS28, western) PMID:30619475; 2 more
- Abhd1: (TS28, RT-PCR) PMID:11922611
- Nt5e: (TS28, RT-PCR)
- Foxe3: (TS28, RT-PCR) PMID:22002806
- Men1: (TS28, RNA in situ) PMID:9824159; (TS28, northern) PMID:10341092; 3 more
- Phf24: (TS28, knock-in reporter) PMID:24194600
- Elp5: (TS23, RNA in situ)
- Alas1: (TS21, RNA in situ) PMID:19334288; (TS21, RNA in situ)
- Rbpms2: (TS28, RT-PCR) PMID:17431699
- Olig2: (TS23, RNA in situ)
- Defb19: (TS28, northern) PMID:12128228; (TS21, RT-PCR) PMID:15533830; 7 more
- Polr1h: (TS23, RNA in situ)
- Tug1: (TS28, RT-PCR) PMID:32894169
- Dusp14: (TS23, RNA in situ)
- Vamp8: (TS28, knock-in reporter) PMID:24194600
- Sgsm3: (TS28, northern) PMID:17509819
- Fgf18: (TS28, northern) PMID:9742123
- Niban1: (TS21, RNA in situ); (TS21, RNA in situ) PMID:19334288
- Gyg1: (TS28, knock-in reporter) PMID:24194600
- Traip (TRAF-interacting protein): (TS23, RNA in situ)
- Sfxn4: (TS28, knock-in reporter) PMID:24194600
- Hnrnpc: (TS28, knock-in reporter) PMID:24194600
- Sparcl1: (TS28, northern) PMID:10611244
- Mir124a-1: (TS21, RT-PCR) PMID:23946534
- Ptprz1: (TS20, RNA in situ)
- Gna13: (TS28, knock-in reporter) PMID:24194600; (TS23, RNA in situ)
- Gtf2e1: (TS23, RNA in situ)
- Ei24: (TS28, RT-PCR); (TS28, northern) PMID:10965130; 1 more
- Prdm16: (TS23, RNA in situ); (TS22, RNA in situ) PMID:19853285
- Sdhc: (TS28, knock-in reporter) PMID:24194600
- Sae1: (TS20, RNA in situ) PMID:19334288; (TS20, RNA in situ)
- Atf5 (activating transcription factor 5): (TS23, RNA in situ)
- Dmwd: (TS28, northern) PMID:7633444
- Stk25: (TS23, RNA in situ) PMID:21267068
- Mir185: (TS28, RT-PCR) PMID:17597072
- Fbxo41: (TS28, knock-in reporter) PMID:24194600
- Prmt2: (TS28, RT-PCR) PMID:12466854
- Sigirr: (TS23, RNA in situ)
- Mcf2l: (TS28, northern) PMID:12799088
- Kif3b: (TS28, RT-PCR) PMID:21909995; (TS28, western) PMID:7559760
- Iqsec3: (TS28, knock-in reporter) PMID:24194600
- Msx3: (TS23, RNA in situ); (TS28, knock-in reporter) PMID:24194600
- Gck: (TS28, RT-PCR)
- Flcn (folliculin): (TS28, RT-PCR) PMID:19850877
- Top3a: (TS28, knock-in reporter) PMID:24194600
- Mrpl11: (TS28, RT-PCR) PMID:32987154
- Scrn1: (TS20, RT-PCR) PMID:19864314; (TS21, RT-PCR) PMID:19864314
- Parp12: (TS28, knock-in reporter) PMID:24194600
- Zfp446: (TS23, RNA in situ)
- Msrb1 (methionine sulfoxide reductase B1): (TS23, RNA in situ); (TS28, western) PMID:24191262
- Peli1: (TS28, knock-in reporter) PMID:24194600
- Gcsam: (TS28, RT-PCR)
- Stab1: (TS23, RNA in situ)
- Acvr1c: (TS28, knock-in reporter) PMID:24194600
- Mapk3: (TS28, western) PMID:16135819; (TS28, RT-PCR); 1 more
- Sox6: (TS28, western) PMID:16124007; (TS28, RT-PCR); 3 more
- Cdk5: (TS28, RT-PCR)
- Ca12: (TS28, knock-in reporter) PMID:24194600; (TS28, RT-PCR) PMID:14983512
- Ap2b1: (TS28, RT-PCR) PMID:12383505
- Drd5: (TS28, RT-PCR)
- Rtl1: (TS28, RT-PCR) PMID:15716091; (TS28, northern) PMID:19194500
- Esco2: (TS22, western) PMID:22699483; (TS22, RNA in situ) PMID:20826732; 3 more
- Spz1: (TS28, northern) PMID:11165476; (TS28, immunohistochemistry) PMID:11165476; 1 more
- Cd163: (TS28, knock-in reporter) PMID:24194600
- Ces4a (carboxylesterase 4A): (TS28, knock-in reporter) PMID:24194600
- Rras2 (RAS oncogene related 2): (TS28, RT-PCR) PMID:22535521
- Chga: (TS28, RT-PCR)
- Dnah9: (TS28, western) PMID:24421334
- Zfp566: (TS23, RNA in situ)
- Ncam1: (TS23, immunohistochemistry) PMID:19124014; (TS28, northern) PMID:9499389; 1 more
- H3c2: (TS28, RT-PCR) PMID:26159997
- Gatd3a: (TS28, RT-PCR) PMID:12466854
- Supt6 (SPT6, histone chaperone and transcription elongation factor): (TS23, RNA in situ); (TS28, northern) PMID:8786132
- Gnrh1: (TS28, RT-PCR) PMID:26110920
- Pes1: (TS28, northern) PMID:11112348; (TS28, knock-in reporter) PMID:24194600
- Gpat4: (TS28, northern) PMID:16449762
- Irx5: (TS20, RT-PCR) PMID:20969841; (TS23, RNA in situ); 2 more
- Rdm1: (TS23, RNA in situ) PMID:21267068
- Arhgap39: (TS28, western) PMID:28368047
- Smarcad1 (SNF2 related chromatin remodeling ATPase with DExD box 1): (TS28, knock-in reporter) PMID:24194600
- Zfp28: (TS28, northern) PMID:3143103; (TS23, RNA in situ)
- Tdrp: (TS21, RNA in situ); (TS28, knock-in reporter) PMID:24194600; 3 more
- Nptn: (TS28, knock-in reporter) PMID:24194600
- Cdk1: (TS27, RT-PCR) PMID:17290426; (TS28, RT-PCR) PMID:17290426
- Rpl6: (TS28, northern) PMID:12031506
- Zim2: (TS28, RT-PCR) PMID:15203203; (TS28, northern) PMID:15203203; 1 more
- Prelid2 (PRELI domain containing 2): (TS28, knock-in reporter) PMID:24194600
- Pdk4: (TS28, knock-in reporter) PMID:24194600
- Mrpl19: (TS28, RT-PCR) PMID:32987154
- Clstn3: (TS28, knock-in reporter) PMID:24194600
- Gpat2 (glycerol-3-phosphate acyltransferase 2, mitochondrial): (TS21, western) PMID:30951587; (TS27, RT-PCR) PMID:30951587; 9 more
- Alkbh1: (TS28, RT-PCR) PMID:21072209
- Nr1d2: (TS28, northern) PMID:7838156
- Magea3: (TS28, RT-PCR) PMID:9933564
- Fbxo30: (TS20, RNA in situ); (TS28, knock-in reporter) PMID:24194600
- Prkar2a: (TS28, RT-PCR)
- Rhd: (TS28, northern) PMID:10495887
- Cphx1: (TS27, RT-PCR) PMID:17567914; (TS23, RNA in situ)
- Unc45b: (TS28, RT-PCR) PMID:12383505
- Septin8: (TS28, RT-PCR) PMID:22575789
- Atp5mk: (TS28, knock-in reporter) PMID:24194600
- Cdc14a (CDC14 cell division cycle 14A): (TS28, knock-in reporter) PMID:24194600
- Rab23: (TS28, knock-in reporter) PMID:24194600
- Sox4: (TS21, RT-PCR) PMID:25142465; (TS21, RT-PCR) PMID:28118982; 5 more
- Zfp30: (TS23, RNA in situ)
- Tubb2a: (TS28, RT-PCR); (TS28, northern) PMID:3839797
- Pon2: (TS28, RT-PCR); (TS28, knock-in reporter) PMID:24194600
- D17H6S56E-5: (TS23, RNA in situ)
- Nfib: (TS28, northern) PMID:9056636
- Atp12a: (TS28, knock-in reporter) PMID:24194600
- Mapk8ip3: (TS28, western) PMID:10629060; (TS28, northern) PMID:10629060; 1 more
- Mag: (TS28, RT-PCR)
- Casc3 (exon junction complex subunit): (TS28, knock-in reporter) PMID:24194600
- Gatad1: (TS28, northern) PMID:12062807
- Eed: (TS23, RNA in situ)
- Gpr65: (TS28, knock-in reporter) PMID:24194600; (TS28, RT-PCR)
- Mir449a: (TS28, RT-PCR) PMID:24982181
- Psd4: (TS28, RT-PCR) PMID:16707115
- Ocln (occludin): (TS28, RT-PCR); (TS28, immunohistochemistry) PMID:26729464; 1 more
- Cavin3: (TS28, knock-in reporter) PMID:24194600
- Eci1: (TS23, RT-PCR) PMID:33517883; (TS21, RT-PCR) PMID:33517883
- Elf3: (TS28, knock-in reporter) PMID:24194600
- Eaf2 (ELL associated factor 2): (TS28, northern) PMID:14517999; (TS23, RNA in situ) PMID:14517999
- Zhx3: (TS28, knock-in reporter) PMID:24194600; (TS23, RNA in situ)
- Anxa4: (TS23, RNA in situ) PMID:21267068
- Map3k7: (TS28, knock-in reporter) PMID:24194600
- Crk: (TS23, RNA in situ); (TS27, western) PMID:7478571; 3 more
- Cfap57: (TS28, RT-PCR) PMID:21574244
- Cxcl12 (C-X-C motif chemokine ligand 12): (TS23, RNA in situ) PMID:21267068; (TS23, RNA in situ); 3 more
- Tcirg1 (T cell, immune regulator 1, ATPase, H+ transporting, lysosomal V0 protein A3): (TS28, northern) PMID:10722719; (TS28, northern) PMID:10702241; 1 more
- Mtf1: (TS28, knock-in reporter) PMID:24194600; (TS23, RNA in situ)
- Ndufa2: (TS28, northern) PMID:15902260
- Nes: (TS28, knock-in reporter) PMID:24194600
- Pias1: (TS21, immunohistochemistry) PMID:17440973; (TS23, RNA in situ)
- Brwd1: (TS28, northern) PMID:12359327; (TS22, RNA in situ) PMID:12466854; 1 more
- Med27: (TS23, RNA in situ)
- G2e3: (TS28, RT-PCR) PMID:18511420
- Clcnka: (TS28, knock-in reporter) PMID:24194600
- Gkn2: (TS28, knock-in reporter) PMID:24194600
- Ly6g6e: (TS20, RT-PCR) PMID:16844427
- Nfs1: (TS20, RNA in situ)
- Klhl10: (TS28, knock-in reporter) PMID:24194600
- Hnrnpa1: (TS28, western) PMID:28077597; (TS28, RT-PCR) PMID:28077597
- Mllt10: (TS23, RNA in situ)
- Ulk1: (TS28, RNA in situ) PMID:31059511; (TS28, RT-PCR) PMID:31059511
- Brd2: (TS28, western) PMID:9811568; (TS28, northern) PMID:9811568; 1 more
- Pfkm: (TS28, RT-PCR) PMID:15020257; (TS28, northern) PMID:15020257
- Mesp2: (TS23, RNA in situ)
- Sun2: (TS28, knock-in reporter) PMID:24194600
- Wnt3: (TS28, RT-PCR); (TS23, RNA in situ)
- Trim31: (TS28, knock-in reporter) PMID:24194600
- Oip5os1: (TS28, RT-PCR) PMID:29887379
- Sgk3: (TS23, RNA in situ) PMID:21267068
- Mir25: (TS28, RT-PCR) PMID:17597072
- Cygb (cytoglobin): (TS28, knock-in reporter) PMID:24194600
- Calb2: (TS28, RT-PCR)
- Rcn3 (reticulocalbin 3, EF-hand calcium binding domain): (TS28, knock-in reporter) PMID:24194600
- Cdc42: (TS28, knock-in reporter) PMID:24194600; (TS28, RT-PCR); 1 more
- C1ql1 (complement component 1, q subcomponent-like 1): (TS28, RT-PCR) PMID:20525073
- Fbrsl1: (TS23, RNA in situ) PMID:21267068
- Mrpl9: (TS28, RT-PCR) PMID:32987154
- Egfl8: (TS28, knock-in reporter) PMID:24194600
- Slc22a8: (TS28, RT-PCR) PMID:19417012
- Cd2 (CD2 antigen): (TS28, RT-PCR)
- Jmjd6: (TS28, RT-PCR) PMID:18564434
- Usp25: (TS28, northern) PMID:10644437; (TS28, RT-PCR) PMID:12466854
- Nkx2-1: (TS23, RNA in situ)
- Magea6: (TS26, RT-PCR); (TS28, RT-PCR); 1 more
- Loxl1: (TS20, RNA in situ)
- Slc24a5: (TS28, knock-in reporter) PMID:24194600
- Hcst: (TS28, knock-in reporter) PMID:24194600
- Cox4i1: (TS28, RT-PCR)
- Inppl1: (TS28, RT-PCR) PMID:10610720
- Cacna1c: (TS28, RT-PCR); (TS28, knock-in reporter)
- Slc16a2: (TS28, northern) PMID:9545634
- Col13a1: (TS20, RNA in situ); (TS28, knock-in reporter) PMID:24194600
- Cldn5: (TS28, RT-PCR) PMID:14614146; (TS21, RNA in situ)
- Cst9: (TS22, RT-PCR) PMID:16427609; (TS22, RT-PCR) PMID:15533830; 29 more
- 9930012K11Rik: (TS28, knock-in reporter) PMID:24194600
- Fan1 (FANCD2/FANCI-associated nuclease 1): (TS28, knock-in reporter) PMID:24194600
- Nek2: (TS28, knock-in reporter) PMID:24194600; (TS28, western) PMID:15479717; 1 more
- Kcmf1: (TS28, RT-PCR) PMID:18603407; (TS28, northern) PMID:12810064
- Meiosin: (TS28, RT-PCR) PMID:32032549; (TS28, western) PMID:32032549
- Hoxc12: (TS28, knock-in reporter) PMID:24194600
- Ilk: (TS28, RT-PCR); (TS28, knock-in reporter) PMID:24194600
- Mreg: (TS28, northern) PMID:15550542
- Cldn25: (TS28, RT-PCR) PMID:26729464; (TS26, RT-PCR) PMID:26729464
- Eps8l3: (TS28, northern) PMID:14565974; (TS28, RT-PCR) PMID:14565974
- Mef2c (myocyte enhancer factor 2C): (TS28, RT-PCR) PMID:24694307
- Nkd2: (TS28, RT-PCR) PMID:15546883
- Fbxo5: (TS28, RT-PCR) PMID:16456547
- Prkacb: (TS28, RT-PCR)
- Rps6: (TS28, western) PMID:19114715; (TS28, RT-PCR) PMID:15939374
- Rel: (TS28, knock-in reporter) PMID:24194600; (TS23, RNA in situ); 1 more
- Ush2a: (TS28, RT-PCR) PMID:16301217
- Ide: (TS21, RNA in situ); (TS21, RNA in situ) PMID:19334288
- Tcfl5: (TS28, RT-PCR) PMID:16564520
- Srpx2: (TS23, RNA in situ) PMID:21267068
- Nubp2 (nucleotide binding protein 2): (TS28, northern) PMID:10486206
- Zfand4 (zinc finger, AN1-type domain 4): (TS23, RNA in situ)
- Taf6: (TS28, knock-in reporter) PMID:24194600; (TS23, RNA in situ)
- Nos1ap (nitric oxide synthase 1 (neuronal) adaptor protein): (TS28, knock-in reporter) PMID:24194600
- Arrb2: (TS28, knock-in reporter) PMID:24194600
- Bmp2: (TS24, RT-PCR) PMID:21084449; (TS27, RT-PCR) PMID:21084449; 10 more
- D11Pas17: (TS28, RT-PCR) PMID:12383505
- Ltn1 (listerin E3 ubiquitin protein ligase 1): (TS23, RNA in situ); (TS28, RT-PCR) PMID:12466854
- Abca3: (TS28, knock-in reporter) PMID:24194600
- Lgals1: (TS21, RNA in situ) PMID:19334288; (TS21, RNA in situ)
- Ctcf: (TS28, RT-PCR); (TS23, RNA in situ)
- Poc1a: (TS28, knock-in reporter) PMID:24194600
- Itga9: (TS21, RNA in situ) PMID:19334288; (TS21, RNA in situ); 1 more
- Kcnk7 (potassium channel, subfamily K, member 7): (TS28, RT-PCR) PMID:10206991
- Fgf3: (TS28, knock-in reporter) PMID:24194600
- Ric8b: (TS28, knock-in reporter) PMID:24194600
- Tgs1: (TS24, immunohistochemistry) PMID:22982455
- Tnf: (TS28, RT-PCR)
- Prkg1: (TS28, knock-in reporter) PMID:24194600
- Nsf: (TS28, knock-in reporter) PMID:24194600
- Pias3: (TS23, RNA in situ)
- Cxcl11: (TS23, RNA in situ)
- Mrpl39 (mitochondrial ribosomal protein L39): (TS28, RT-PCR) PMID:32987154; (TS28, RT-PCR) PMID:12466854
- Abcd3: (TS28, northern) PMID:10504404
- Slc47a2 (solute carrier family 47, member 2): (TS28, knock-in reporter) PMID:24194600
- Slc18a1: (TS28, RT-PCR)
- Runx2: (TS28, nuclease S1) PMID:11483356; (TS28, northern) PMID:20025746; 3 more
- Mrto4: (TS23, RNA in situ)
- Katnal1: (TS28, western) PMID:22654668; (TS28, RT-PCR) PMID:30448058; 1 more
- Lmo2: (TS23, RNA in situ)
- Snx22: (TS28, knock-in reporter) PMID:24194600
- Bhlhe40: (TS28, northern) PMID:17502421; (TS28, knock-in reporter) PMID:24194600
- Lypd6: (TS21, RT-PCR) PMID:22844512; (TS20, RT-PCR) PMID:22844512; 1 more
- Fut4: (TS23, immunohistochemistry) PMID:6113181
- Arl15: (TS28, knock-in reporter) PMID:24194600; (TS28, western) PMID:37773757
- Ostm1: (TS28, northern) PMID:12627228
- Ucp2: (TS28, northern) PMID:9666083
- Gpr183: (TS21, RNA in situ) PMID:19334288; (TS21, RNA in situ); 1 more
- Impa1: (TS28, RNA in situ) PMID:23205734
- Cd59a: (TS28, RT-PCR) PMID:11471050
- Csnk2a2: (TS23, RNA in situ)
- Tssk1: (TS28, western) PMID:9412477; (TS28, RT-PCR) PMID:14614146; 1 more
- Arl4d: (TS28, northern) PMID:12414990
- Sema5a: (TS28, knock-in reporter); (TS21, RNA in situ); 1 more
- Onecut2: (TS23, RNA in situ)
- Rmc1: (TS28, northern) PMID:9211850
- Nck1: (TS28, northern) PMID:9737977; (TS28, knock-in reporter) PMID:24194600
- Pomgnt1: (TS28, RT-PCR) PMID:18490429
- Hacd3: (TS28, RT-PCR) PMID:17431699
- Ovgp1: (TS28, knock-in reporter) PMID:24194600
- Supt5: (TS23, RNA in situ)
- Npy: (TS21, RNA in situ)
- Rnf13 (ring finger protein 13): (TS28, knock-in reporter) PMID:24194600
- Plp1: (TS28, RT-PCR) PMID:9253653
- Mxd3: (TS23, RNA in situ); (TS28, RNA in situ) PMID:9519870
- Gria1: (TS28, RT-PCR)
- Ntsr1: (TS28, RT-PCR); (TS28, knock-in reporter)
- Synrg (synergin, gamma): (TS28, knock-in reporter) PMID:24194600
- Phkg2: (TS28, knock-in reporter) PMID:24194600
- Adam19: (TS24, RT-PCR) PMID:16884740; (TS28, RT-PCR) PMID:16884740; 8 more
- Serpini1: (TS21, RNA in situ)
- Tbck (TBC1 domain containing kinase): (TS28, knock-in reporter) PMID:24194600
- Nt5c1b: (TS28, knock-in reporter) PMID:24194600
- Il13ra2 (interleukin 13 receptor, alpha 2): (TS28, northern) PMID:9725226; (TS28, RT-PCR) PMID:9725226
- Polh: (TS28, northern) PMID:10871396
- Psd3: (TS28, RT-PCR) PMID:16707115
- Ireb2: (TS28, RT-PCR) PMID:23135277
- Ankrd27: (TS28, RT-PCR) PMID:16525121
- Inpp5b: (TS28, northern) PMID:9593760
- Kmo: (TS28, knock-in reporter) PMID:24194600
- Piwil1: (TS28, immunohistochemistry) PMID:12062093; (TS28, western) PMID:12062093; 7 more
- Rhbdl2: (TS28, knock-in reporter) PMID:24194600
- Atp6v1g1: (TS28, northern) PMID:12527205; (TS28, northern) PMID:12133826
- Lfng: (TS28, northern) PMID:10341080
- Zc3hav1l (zinc finger CCCH-type, antiviral 1-like): (TS28, knock-in reporter) PMID:24194600
- Nanos3: (TS20, RT-PCR) PMID:20707993; (TS21, western) PMID:17138666; 7 more
- Grm8: (TS28, RT-PCR)
- Zdhhc6 (zinc finger, DHHC domain containing 6): (TS23, RNA in situ)
- Tcf7: (TS23, RNA in situ)
- P3h3: (TS28, RT-PCR) PMID:19652424
- Pim2: (TS28, northern) PMID:9294606; (TS28, northern) PMID:15199164
- Adissp: (TS28, knock-in reporter) PMID:24194600
- Pphln1: (TS28, RT-PCR) PMID:34175335
- Wdhd1: (TS28, RT-PCR) PMID:33716172
- Igfbp2: (TS28, northern) PMID:7529732; (TS21, RNA in situ); 1 more
- Bid: (TS28, northern) PMID:9721221; (TS28, RT-PCR)
- Chil3: (TS28, RT-PCR) PMID:25294623
- Stimate: (TS28, RT-PCR) PMID:27399837
- Pwp2: (TS22, RNA in situ) PMID:12466854; (TS28, RT-PCR) PMID:12466854
- Nfil3: (TS28, knock-in reporter) PMID:24194600
- Hipk2: (TS28, RT-PCR) PMID:11798164
- Gkn1: (TS28, knock-in reporter) PMID:24194600
- Cct4: (TS28, knock-in reporter) PMID:24194600
- Tlcd5: (TS28, knock-in reporter) PMID:24194600
- Cd27: (TS28, RT-PCR)
- Mir7-1: (TS28, RT-PCR) PMID:17597072
- Dll4: (TS28, northern) PMID:10837024
- Supt4a: (TS28, northern) PMID:8786137; (TS23, RNA in situ)
- 1700088E04Rik (RIKEN cDNA 1700088E04 gene): (TS28, knock-in reporter) PMID:24194600
- Pink1os: (TS28, northern) PMID:20068297
- St6gal2: (TS23, RNA in situ)
- Nrf1: (TS23, RNA in situ)
- Ikbkg: (TS23, RNA in situ)
- Htr2a: (TS28, RT-PCR)
- Ppp2r5e: (TS28, northern) PMID:15095873
- Mesp1: (TS23, RNA in situ)
- Kifc3: (TS28, knock-in reporter) PMID:24194600
- Nfatc4: (TS28, knock-in reporter) PMID:24194600; (TS23, RNA in situ)
- Zfp612: (TS23, RNA in situ)
- Cdc25b: (TS28, northern) PMID:7601309
- Cd47: (TS28, RT-PCR)
- Cpxm1: (TS28, northern) PMID:10073577
- Ddit3: (TS28, knock-in reporter) PMID:24194600
- Uchl1: (TS28, RT-PCR); (TS23, RNA in situ) PMID:21267068; 1 more
- Zmynd10: (TS28, RT-PCR) PMID:29329290
- Smarcd3: (TS23, RNA in situ); (TS28, RT-PCR) PMID:14701856
- Prox1 (prospero homeobox 1): (TS23, RNA in situ)
- Lrrc15: (TS28, knock-in reporter) PMID:24194600
- Arhgef25: (TS28, northern) PMID:12799088
- Svopl: (TS20, RNA in situ)
- Il1rl1: (TS28, RNase protection) PMID:8131748
- Nanog: (TS28, RT-PCR) PMID:15108323; (TS28, RT-PCR) PMID:21483752; 8 more
- Zfp148: (TS28, knock-in reporter) PMID:24194600; (TS20, RNA in situ) PMID:12524542; 1 more
- Lrrc8a (leucine rich repeat containing 8A VRAC subunit A): (TS28, knock-in reporter) PMID:24194600
- N4bp3 (NEDD4 binding protein 3): (TS28, knock-in reporter) PMID:24194600
- Mmd2: (TS20, RT-PCR) PMID:19864314; (TS23, RNA in situ); 3 more
- Kremen1: (TS28, northern) PMID:11267660; (TS28, RT-PCR) PMID:12421700
- Arhgef15: (TS28, knock-in reporter) PMID:24194600
- Tex11: (TS28, RT-PCR) PMID:21079677
- Isl2: (TS23, RNA in situ)
- Tm6sf2: (TS28, knock-in reporter) PMID:24194600
- Mfap4: (TS21, RNA in situ); (TS21, RNA in situ) PMID:19334288; 1 more
- Rec8: (TS23, RT-PCR) PMID:20339383; (TS22, RT-PCR) PMID:25102060; 4 more
- Ppm1g: (TS28, RT-PCR); (TS28, knock-in reporter); 1 more
- Cpt1a: (TS21, western) PMID:33517883; (TS23, RT-PCR) PMID:33517883; 4 more
- Tex13b: (TS28, RT-PCR) PMID:21079677
- Hsf1: (TS28, RT-PCR) PMID:21690297; (TS28, knock-in reporter) PMID:24194600
- Clspn: (TS22, RNA in situ) PMID:17290426; (TS27, RT-PCR) PMID:17290426; 4 more
- Lhfpl4 (lipoma HMGIC fusion partner-like protein 4): (TS28, RT-PCR) PMID:26964900
- Zfp277: (TS23, RNA in situ)
- Asic5: (TS28, knock-in reporter) PMID:24194600
- Mrpl4: (TS28, RT-PCR) PMID:32987154
- Cacna1h: (TS28, RT-PCR) PMID:12060068
- Adck2: (TS28, knock-in reporter) PMID:24194600
- Ccdc198 (coiled-coil domain containing 198): (TS23, RNA in situ) PMID:21267068
- Wdr12: (TS28, knock-in reporter) PMID:24194600; (TS28, northern) PMID:11827460
- Hsf2bp: (TS28, RT-PCR) PMID:12466854
- Meg3: (TS28, northern) PMID:19194500; (TS28, RT-PCR) PMID:15939374; 3 more
- Smad1: (TS28, RT-PCR) PMID:9566949
- Epn3: (TS28, knock-in reporter) PMID:24194600
- Bcl10: (TS28, northern) PMID:10187815
- Zfp60: (TS28, knock-in reporter) PMID:24194600
- Gfod1: (TS28, knock-in reporter) PMID:24194600
- Ccno: (TS28, western) PMID:39094231
- Rimkla: (TS28, RT-PCR) PMID:21454531; (TS28, northern) PMID:21454531
- Tarbp1: (TS28, knock-in reporter) PMID:24194600
- Bmp7: (TS20, RT-PCR) PMID:20969841; (TS25, RNA in situ) PMID:19159697
- Rps5: (TS28, RT-PCR) PMID:12466854
- Med28: (TS28, knock-in reporter) PMID:24194600
- Ewsr1: (TS28, western) PMID:11422378; (TS23, RNA in situ)
- Tpcn2: (TS28, northern) PMID:19557428; (TS28, RT-PCR) PMID:19557428
- Chrna7: (TS28, knock-in reporter) PMID:24194600
- Slf2: (TS20, RT-PCR) PMID:24048575; (TS23, RT-PCR) PMID:24048575; 2 more
- Hsd3b: (TS20, immunohistochemistry) PMID:11596006; (TS21, RT-PCR) PMID:28118982; 3 more
- Aurkb: (TS28, RT-PCR); (TS28, RT-PCR) PMID:8647446; 1 more
- Mrpl49: (TS28, RT-PCR) PMID:32987154
- Fbxl22: (TS28, knock-in reporter) PMID:24194600
- Dnaaf2: (TS28, western) PMID:24421334; (TS28, RT-PCR) PMID:31107948; 1 more
- Cbfa2t2: (TS23, RNA in situ)
- Hmmr: (TS28, knock-in reporter) PMID:24194600
- Mypop: (TS28, RT-PCR) PMID:15615774
- Zfp748: (TS21, RNA in situ) PMID:18588511; (TS20, RNA in situ) PMID:18588511; 1 more
- Fshr: (TS25, RT-PCR) PMID:28531375; (TS28, RT-PCR) PMID:28531375; 2 more
- Dnajb7: (TS28, knock-in reporter) PMID:24194600
- Cyp24a1 (cytochrome P450, family 24, subfamily a, polypeptide 1): (TS28, RT-PCR) PMID:12745259
- Kremen2: (TS28, RT-PCR) PMID:12421700
- Borcs8: (TS28, knock-in reporter) PMID:24194600
- Fasn: (TS23, RNA in situ) PMID:21267068
- Slc13a3: (TS28, knock-in reporter) PMID:24194600
- Rnf41: (TS23, RNA in situ)
- Abcf1: (TS28, northern) PMID:28542262; (TS28, knock-in reporter) PMID:28542262
- Braf: (TS28, western) PMID:28973166; (TS28, RT-PCR); 2 more
- Best2: (TS28, knock-in reporter) PMID:24194600
- Rock1: (TS28, RT-PCR) PMID:17606625; (TS28, northern) PMID:8772201
- Acan: (TS28, knock-in reporter) PMID:24194600
- Ankrd33: (TS28, northern) PMID:20026326
- Snapc4: (TS23, RNA in situ)
- Pde1b: (TS28, knock-in reporter); (TS28, RT-PCR)
- Tank: (TS28, RT-PCR)
- Mmp8: (TS23, RNA in situ) PMID:21267068; (TS28, knock-in reporter) PMID:24194600
- Zfand1: (TS23, RNA in situ)
- Fam151a: (TS28, knock-in reporter) PMID:24194600
- H2-Q2: (TS28, RT-PCR) PMID:18416856
- Aatf: (TS23, RNA in situ) PMID:21267068; (TS23, RNA in situ)
- Snx15: (TS28, knock-in reporter) PMID:24194600
- Fadd: (TS28, RT-PCR); (TS28, knock-in reporter) PMID:24194600
- Pde1a: (TS28, northern) PMID:9032278
- Vegfb: (TS28, knock-in reporter) PMID:24194600; (TS28, northern) PMID:8637916; 1 more
- Upk3a (uroplakin 3A): (TS21, RNA in situ); (TS21, RNA in situ) PMID:19334288
- Adamtsl5: (TS28, RT-PCR) PMID:23010571; (TS28, western) PMID:23010571; 1 more
- Lnx2: (TS28, RT-PCR) PMID:36674899
- Btbd16: (TS28, knock-in reporter) PMID:24194600
- Grhl1: (TS21, RNA in situ); (TS23, RNA in situ)
- Arhgap40: (TS28, knock-in reporter) PMID:24194600
- Pramel17: (TS28, knock-in reporter) PMID:24194600
- Retreg2: (TS28, northern) PMID:19838196
- Htr1d: (TS28, RT-PCR)
- Dnah5 (dynein, axonemal, heavy chain 5): (TS28, knock-in reporter) PMID:24194600
- Gm43672: (TS20, RT-PCR) PMID:22844512; (TS21, RT-PCR) PMID:22844512
- Daxx: (TS28, RT-PCR) PMID:15112104; (TS23, RNA in situ)
- Oscar (osteoclast associated receptor): (TS28, knock-in reporter) PMID:24194600
- Sfrp2: (TS22, RNA in situ) PMID:16700072; (TS21, RNA in situ) PMID:16700072
- Spa17: (TS28, RT-PCR) PMID:11415432; (TS28, western) PMID:11415432
- Rab35 (RAB35, member RAS oncogene family): (TS28, knock-in reporter) PMID:24194600
- Ly86: (TS21, RNA in situ)
- Ephb4: (TS28, RT-PCR); (TS23, RNA in situ); 1 more
- Nkx3-1: (TS23, RNA in situ)
- Cdc25a: (TS28, northern) PMID:7635051; (TS28, RNase protection) PMID:7635051; 1 more
- Med15: (TS28, RT-PCR) PMID:14614146
- Bex3: (TS28, RT-PCR) PMID:25143383; (TS21, RT-PCR) PMID:25143383
- Mcm8: (TS23, RNA in situ) PMID:21267068
- Xbp1: (TS23, RNA in situ)
- Grb14: (TS24, RNA in situ)
- St14: (TS28, knock-in reporter) PMID:24194600; (TS28, RT-PCR) PMID:15848395; 1 more
- Gata2: (TS28, knock-in reporter) PMID:24194600; (TS28, RT-PCR) PMID:16461905; 3 more
- Gng13: (TS24, RNA in situ) PMID:17497668; (TS20, RT-PCR) PMID:17497668; 8 more
- Zfp296: (TS28, RT-PCR) PMID:11063263; (TS23, RNA in situ)
- Clec10a: (TS28, RT-PCR) PMID:12016228
- Nfyc: (TS23, RNA in situ)
- Tff2: (TS28, RT-PCR) PMID:12466854
- Lypd6b: (TS28, knock-in reporter) PMID:24194600
- Vasp (vasodilator-stimulated phosphoprotein): (TS28, western) PMID:10069337
- Foxi2: (TS23, RNA in situ); (TS28, knock-in reporter) PMID:24194600
- Spata6: (TS28, knock-in reporter) PMID:24194600; (TS28, RT-PCR) PMID:12652657; 2 more
- Arfrp1: (TS28, western) PMID:11839814
- Acrbp: (TS28, RT-PCR) PMID:12748967
- Gdnf: (TS21, RT-PCR) PMID:19864314; (TS20, RT-PCR) PMID:19864314; 2 more
- Mars2: (TS28, knock-in reporter) PMID:24194600
- Junb: (TS28, knock-in reporter) PMID:24194600; (TS23, RNA in situ)
- Klf7: (TS28, knock-in reporter) PMID:24194600
- Selenbp1: (TS28, knock-in reporter) PMID:24194600
- Btaf1: (TS23, RNA in situ)
- Cck: (TS28, knock-in reporter) PMID:24194600; (TS28, RT-PCR)
- Chmp2b: (TS28, western) PMID:25698751
- Crem: (TS28, RT-PCR) PMID:11733032; (TS28, RT-PCR) PMID:16024815; 1 more
- Sdr9c7: (TS28, northern) PMID:12234675
- D630039A03Rik: (TS21, RT-PCR) PMID:22844512; (TS20, RT-PCR) PMID:22844512
- Zfp592: (TS23, RNA in situ)
- Emc10 (ER membrane protein complex subunit 10): (TS28, knock-in reporter) PMID:24194600

Identifier: EMAPA:17972
Parent terms: is a gonad; is a organ; is a male reproductive gland or organ; part of male reproductive system
Child terms with annotated genes: mediastinum testis (3); rete testis (27); seminiferous cord (806); interstitium of the testis (307); tunica albuginea of testis (18); primary sex cord (928); developing vasculature of testis (56); vasculature of testis (26); seminiferous tubule (775); testis cortical region (7); testis medullary region (6); testis mesenchyme (48); testis epithelium (83)
